Organism: Rattus norvegicus
Source: Gene Ontology annotations
Aspect: molecular function
Evidence codes: IEA electronic annotation; ISO sequence orthology

Genes annotated directly (1):
- Usp9x (ubiquitin specific peptidase 9, X-linked): enables, IEA; ISO

GO term: K11-linked deubiquitinase activity
Hydrolysis of a ubiquitin unit from a ubiquitinated protein linked via the Lys11 residue of ubiquitin.
Identifier: GO:0180017
Parent terms: is a deubiquitinase activity
